Organism: Homo sapiens
Source: Rat Genome Database disease ontology annotations
Further genes annotated only to more specific terms: 1874
Evidence codes: EXP inferred from experiment; IAGP association of genotype and phenotype; IEP expression pattern; ISO sequence orthology

Genes annotated directly (44):
- SOX2 (SRY-box transcription factor 2): EXP from CTD PMID:27935819
- PTCH1 (patched 1): EXP from CTD PMID:9581815
- TSC2 (TSC complex subunit 2): IAGP from ClinVar PMID:24033266
- ACRBP (acrosin binding protein): IAGP from ClinVar
- PMS2 (PMS1 homolog 2, mismatch repair system component): IAGP PMID:10763829
- SMO (smoothened, frizzled class receptor): EXP from CTD PMID:9581815
- TP53 (tumor protein p53): IAGP from ClinVar PMID:10432928; IAGP from ClinVar PMID:11370630; IAGP from ClinVar PMID:11920788; 4 more
- TGFBR2 (transforming growth factor beta receptor 2): EXP from CTD PMID:27935819
- ALK (ALK receptor tyrosine kinase): EXP from CTD PMID:22986231
- DLL1 (delta like canonical Notch ligand 1): EXP from CTD PMID:21127729
- RELA (RELA proto-oncogene, NF-kB subunit): EXP from CTD PMID:20932960
- DTX2 (deltex E3 ubiquitin ligase 2): EXP from CTD PMID:21127729
- SIRT1 (sirtuin 1): EXP from CTD PMID:22523472
- PTPN11 (protein tyrosine phosphatase non-receptor type 11): IAGP from ClinVar PMID:11992261
- CCND1 (cyclin D1): EXP from CTD PMID:20932960
- PCNA (proliferating cell nuclear antigen): EXP from CTD PMID:20932960
- SOD2 (superoxide dismutase 2): EXP from CTD PMID:21749277
- HRAS (HRas proto-oncogene, GTPase): EXP from CTD PMID:27935819
- MAPK8IP3 (mitogen-activated protein kinase 8 interacting protein 3): IAGP from ClinVar
- SPP1 (secreted phosphoprotein 1): EXP from CTD PMID:16651633
- VEGFA (vascular endothelial growth factor A): EXP from CTD PMID:20932960
- IQGAP1 (IQ motif containing GTPase activating protein 1): EXP from CTD PMID:27935819
- CDK4 (cyclin dependent kinase 4): EXP from CTD PMID:20932960
- CYP2C9 (cytochrome P450 family 2 subfamily C member 9): EXP from CTD PMID:16475710
- AMOT (angiomotin): EXP from CTD PMID:27935819
- EML4 (EMAP like 4): EXP from CTD PMID:22986231
- CDKN2A (cyclin dependent kinase inhibitor 2A): EXP from CTD PMID:15144691
- ITGB2 (integrin subunit beta 2): EXP from CTD PMID:27935819
- DAPK1 (death associated protein kinase 1): EXP from CTD PMID:17319784
- PIK3CA (phosphatidylinositol-4,5-bisphosphate 3-kinase catalytic subunit alpha): IAGP from ClinVar PMID:15016963; IAGP from ClinVar PMID:22209294
- IL2 (interleukin 2): EXP from CTD PMID:6319491
- NF1 (neurofibromin 1): IAGP from ClinVar PMID:12058604
- S100B (S100 calcium binding protein B): EXP from CTD PMID:27935819
- FGFR4 (fibroblast growth factor receptor 4): IAGP from ClinVar PMID:25741868
- MGMT (O-6-methylguanine-DNA methyltransferase): EXP from CTD PMID:20131314; IAGP PMID:19274096
- DUT (deoxyuridine triphosphatase): severity, IEP PMID:16325515
- YAP1 (Yes1 associated transcriptional regulator): EXP from CTD PMID:27935819
- TGM2 (transglutaminase 2): EXP from CTD PMID:16170020
- IQGAP2 (IQ motif containing GTPase activating protein 2): EXP from CTD PMID:27935819
- FBXO28 (F-box protein 28): IAGP from ClinVar
- NRARP (NOTCH regulated ankyrin repeat protein): EXP from CTD PMID:21127729
- PON1 (paraoxonase 1): EXP from CTD PMID:16002382
- FJX1 (four-jointed box kinase 1): EXP from CTD PMID:27935819
- HES5 (hes family bHLH transcription factor 5): EXP from CTD PMID:21127729

Disease: Brain Neoplasms
Neoplasms of the intracranial components of the central nervous system, including the cerebral hemispheres, basal ganglia, hypothalamus, thalamus, brain stem, and cerebellum. Brain neoplasms are subdivided into primary (originating from brain tissue) and secondary (i.e., metastatic) forms. Primary neoplasms are subdivided into benign and malignant forms. In general, brain tumors may also be classified by age of onset, histologic type, or presenting location in the brain.
Identifier: DOID:9007502
Synonyms: brain neoplasm; Brain Tumor; Brain Tumors; BT - brain tumour; intracranial neoplasm; intracranial neoplasms
Parent terms: is a Central Nervous System Neoplasms; is a brain disease
Child terms with annotated genes: low grade glioma (28); mismatch repair cancer syndrome (13); brain cancer (1886); Infratentorial Neoplasms (108); Cerebral Ventricle Neoplasms (5); Cerebroretinal Microangiopathy with Calcifications and Cysts (3); Pinealoma (8); Supratentorial Neoplasms (410)
